Organism: Saccharomyces cerevisiae S288C
Source: Gene Ontology annotations
Aspect: molecular function
Evidence codes: IDA direct assay; IEA electronic annotation

Genes annotated directly (2):
- DCN1 (NEDD8 ligase DCN1): enables, IDA PMID:15988528
- UFD1 (polyubiquitin-binding protein UFD1): enables, IEA

Further genes annotated to more specific terms (52):
- ARC40 (Arc40p)
- ATG18 (phosphoinositide binding protein ATG18)
- BUB3 (Bub3p)
- CDC4 (SCF ubiquitin ligase complex subunit CDC4)
- CDC48 (AAA family ATPase CDC48)
- CKS1 (cyclin-dependent protein kinase regulatory subunit CKS1)
- COP1 (coatomer subunit alpha)
- CUE1 (Cue1p)
- CUE2 (Cue2p)
- CUE3 (Cue3p)
- CUE4 (Cue4p)
- CUE5 (ubiquitin-binding protein CUE5)
- DDI1 (Ddi1p)
- DEF1 (DNA damage-responsive RNA polymerase-degradation factor DEF1)
- DOA1 (Doa1p)
- DON1 (Don1p)
- DUF1 (Duf1p)
- EDE1 (Ede1p)
- ENT1 (epsin)
- ETP1 (Etp1p)
- GGA1 (ubiquitin-binding protein)
- GGA2 (phosphatidylinositol 4-phosphate-binding protein)
- GLE2 (RNA export factor GLE2)
- HSE1 (ESCRT-0 subunit protein HSE1)
- KOG1 (ubiquitin-binding TORC1 subunit KOG1)
- MDV1 (Mdv1p)
- MET30 (ubiquitin-binding SDF ubiquitin ligase complex subunit MET30)
- MVB12 (ubiquitin-binding ESCRT-I subunit protein MVB12)
- NIS1 (Nis1p)
- POL2 (DNA polymerase epsilon catalytic subunit)
- RAD23 (Rad23p)
- RPN13 (proteasome regulatory particle lid subunit RPN13)
- RSP5 (NEDD4 family E3 ubiquitin-protein ligase)
- SEC27 (coatomer subunit beta')
- SHP1 (protein phosphatase regulator SHP1)
- SLA1 (cytoskeletal protein-binding protein SLA1)
- SLX5 (SUMO-targeted ubiquitin ligase complex subunit SLX5)
- STP22 (ubiquitin-binding ESCRT-I subunit protein STP22)
- SWA2 (auxilin-like protein SWA2)
- TAF5 (chromatin modification protein)
- UBC4 (E2 ubiquitin-conjugating protein UBC4)
- UBX2 (Ubx2p)
- UBX3 (clathrin-mediated endocytosis regulator UBX3)
- UBX5 (DNA protein crosslink repair co-factor UBX5)
- ULS1 (translocase ULS1)
- VPS15 (ubiquitin-binding serine/threonine protein kinase VPS15)
- VPS27 (ESCRT-0 subunit protein VPS27)
- VPS28 (ESCRT-I subunit protein VPS28)
- VPS36 (ESCRT-II subunit protein VPS36)
- VPS9 (guanine nucleotide exchange factor VPS9)
- WSS1 (metalloendopeptidase WSS1)
- ZIP1 (Zip1p)

GO term: ubiquitin-like protein binding
Binding to a small conjugating protein such as ubiquitin or a ubiquitin-like protein.
Identifier: GO:0032182
Synonyms: small conjugating protein binding
Parent terms: is a protein binding
Child terms with annotated genes: SUMO binding (6); ubiquitin binding (47)
